Organism: Danio rerio
Source: FishEnrichr library GO Biological Process 2018
Set type: genes annotated to a Gene Ontology biological process

Genes (10):
mief1, sar1b, oaz1b, sec16b, mffa, cep290, mffb, si:ch211-210b2, oaz1a, sar1ab

Gene list: positive regulation of intracellular protein transport (GO:0090316)
